microRNA set: NONHSAG041971
Species: Homo sapiens
Database: miEAA, NPInter mature

microRNAs (7):
- hsa-miR-138-2-3p
- hsa-miR-144-3p
- hsa-miR-196b-3p
- hsa-miR-3064-3p
- hsa-miR-361-3p
- hsa-miR-487b-3p
- hsa-miR-493-5p
